positive regulation of erk1 and erk2 cascade
Homo sapiens, Harmonizome dataset GO Biological Process Annotations

Any process that activates or increases the frequency, rate or extent of signal transduction mediated by the ERK1 and ERK2 cascade. (Gene Ontology, GO_0070374)

Link: http://amigo.geneontology.org/amigo/term/GO:0070374
Set type: biological process
Association: gene-biological process associations from curated gene annotations
Measurement: association by literature curation

Genes (122):
- OPRM1 (opioid receptor mu 1)
- ICAM1 (intercellular adhesion molecule 1)
- DSTYK (dual serine/threonine and tyrosine protein kinase)
- TREM2 (triggering receptor expressed on myeloid cells 2)
- PLA2G2A (phospholipase A2 group IIA)
- CCL21 (C-C motif chemokine ligand 21)
- FGFR4 (fibroblast growth factor receptor 4)
- F2R (coagulation factor II thrombin receptor)
- ERBB4 (erb-b2 receptor tyrosine kinase 4)
- MAPK3 (mitogen-activated protein kinase 3)
- PRKCZ (protein kinase C zeta)
- ABL1 (ABL proto-oncogene 1, non-receptor tyrosine kinase)
- GPR183 (G protein-coupled receptor 183)
- ADCYAP1 (adenylate cyclase activating polypeptide 1)
- TNFRSF11A (TNF receptor superfamily member 11a)
- ACKR3 (atypical chemokine receptor 3)
- CCR7 (C-C motif chemokine receptor 7)
- SEMA7A (semaphorin 7A (JohnMiltonHagen blood group))
- TNFSF11 (TNF superfamily member 11)
- IL6 (interleukin 6)
- EGFR (epidermal growth factor receptor)
- RAPGEF2 (Rap guanine nucleotide exchange factor 2)
- S100A7 (S100 calcium binding protein A7)
- FGF1 (fibroblast growth factor 1)
- MIF (macrophage migration inhibitory factor)
- SCIMP (SLP adaptor and CSK interacting membrane protein)
- TIRAP (TIR domain containing adaptor protein)
- GAS6 (growth arrest specific 6)
- DRD2 (dopamine receptor D2)
- CSF1R (colony stimulating factor 1 receptor)
- RAP1A (RAP1A, member of RAS oncogene family)
- CIB1 (calcium and integrin binding 1)
- SRC (SRC proto-oncogene, non-receptor tyrosine kinase)
- PDGFRB (platelet derived growth factor receptor beta)
- CD44 (CD44 molecule (IN blood group))
- ARRB2 (arrestin beta 2)
- TLR4 (toll like receptor 4)
- CAMK2D (calcium/calmodulin dependent protein kinase II delta)
- FGF20 (fibroblast growth factor 20)
- HTR2B (5-hydroxytryptamine receptor 2B)
- FGFR2 (fibroblast growth factor receptor 2)
- DNAJC27 (DnaJ heat shock protein family (Hsp40) member C27)
- CD74 (CD74 molecule)
- ARRB1 (arrestin beta 1)
- BMP2 (bone morphogenetic protein 2)
- NODAL (nodal growth differentiation factor)
- MT3 (metallothionein 3)
- RARA (retinoic acid receptor alpha)
- F2RL1 (F2R like trypsin receptor 1)
- ARHGAP8 (Rho GTPase activating protein 8)
- PRKCA (protein kinase C alpha)
- FLT4 (fms related receptor tyrosine kinase 4)
- FGB (fibrinogen beta chain)
- ABCA7 (ATP binding cassette subfamily A member 7)
- GCNT2 (glucosaminyl (N-acetyl) transferase 2 (I blood group))
- DCC (DCC netrin 1 receptor)
- SPRY2 (sprouty RTK signaling antagonist 2)
- FBXW7 (F-box and WD repeat domain containing 7)
- PDGFRA (platelet derived growth factor receptor alpha)
- C5AR1 (complement C5a receptor 1)
- GCG (glucagon)
- FGF10 (fibroblast growth factor 10)
- TEK (TEK receptor tyrosine kinase)
- FGG (fibrinogen gamma chain)
- FGA (fibrinogen alpha chain)
- FGF23 (fibroblast growth factor 23)
- FGF4 (fibroblast growth factor 4)
- FGF18 (fibroblast growth factor 18)
- NDRG4 (NDRG family member 4)
- BMP4 (bone morphogenetic protein 4)
- C5AR2 (complement C5a receptor 2)
- FFAR4 (free fatty acid receptor 4)
- NTRK1 (neurotrophic receptor tyrosine kinase 1)
- THPO (thrombopoietin)
- CHI3L1 (chitinase 3 like 1)
- ALOX15 (arachidonate 15-lipoxygenase)
- GPR55 (G protein-coupled receptor 55)
- CYSLTR2 (cysteinyl leukotriene receptor 2)
- HTR2C (5-hydroxytryptamine receptor 2C)
- NOD2 (nucleotide binding oligomerization domain containing 2)
- FGF2 (fibroblast growth factor 2)
- CCN2 (cellular communication network factor 2)
- PTPN11 (protein tyrosine phosphatase non-receptor type 11)
- PTK2B (protein tyrosine kinase 2 beta)
- CCR1 (C-C motif chemokine receptor 1)
- PYCARD (PYD and CARD domain containing)
- PRKD2 (protein kinase D2)
- CAVIN3 (caveolae associated protein 3)
- IL26 (interleukin 26)
- GPER1 (G protein-coupled estrogen receptor 1)
- NOD1 (nucleotide binding oligomerization domain containing 1)
- FGF19 (fibroblast growth factor 19)
- BMPER (BMP binding endothelial regulator)
- RAP1B (RAP1B, member of RAS oncogene family)
- CCL3 (C-C motif chemokine ligand 3)
- IL1A (interleukin 1 alpha)
- GAREM1 (GRB2 associated regulator of MAPK1 subtype 1)
- ATP6AP1 (ATPase H+ transporting accessory protein 1)
- KDR (kinase insert domain receptor)
- NRP1 (neuropilin 1)
- FGFR3 (fibroblast growth factor receptor 3)
- TFF2 (trefoil factor 2)
- PDGFB (platelet derived growth factor subunit B)
- HTR2A (5-hydroxytryptamine receptor 2A)
- TNF (tumor necrosis factor)
- HRAS (HRas proto-oncogene, GTPase)
- GLIPR2 (GLI pathogenesis related 2)
- FGF21 (fibroblast growth factor 21)
- HMGCR (3-hydroxy-3-methylglutaryl-CoA reductase)
- ABL2 (ABL proto-oncogene 2, non-receptor tyrosine kinase)
- NOX4 (NADPH oxidase 4)
- BRAF (B-Raf proto-oncogene, serine/threonine kinase)
- ANGPT1 (angiopoietin 1)
- SERPINF2 (serpin family F member 2)
- CCL19 (C-C motif chemokine ligand 19)
- RIPK2 (receptor interacting serine/threonine kinase 2)
- P2RY1 (purinergic receptor P2Y1)
- PDGFA (platelet derived growth factor subunit A)
- EDNRA (endothelin receptor type A)
- NPNT (nephronectin)
- ADRA1A (adrenoceptor alpha 1A)
- PLA2G5 (phospholipase A2 group V)
